Curated Gene Ontology annotations of one organism
Evidence codes: ISS sequence or structural similarity

host cell cytoplasm (cellular component, GO:0030430)
- O39929 (Genome polyprotein): located in, ISS

host cell endoplasmic reticulum membrane (cellular component, GO:0044167)
- O39929: located in, ISS

host cell lipid droplet (cellular component, GO:0044186)
- O39929: located in, ISS

host cell mitochondrial membrane (cellular component, GO:0044191)
- O39929: located in, ISS

host cell mitochondrion (cellular component, GO:0033650)
- O39929: located in, ISS

host cell nucleus (cellular component, GO:0042025)
- O39929: located in, ISS

host cell plasma membrane (cellular component, GO:0020002)
- O39929: located in, ISS

ATP hydrolysis activity (molecular function, GO:0016887)
- O39929: enables, ISS

ribonucleoside triphosphate phosphatase activity (molecular function, GO:0017111)
- O39929: enables, ISS

Organism: Hepatitis C virus ED43
